GO term: L-type voltage-gated calcium channel complex
Species: Homo sapiens
Database: Gene Ontology annotations
Description: A type of voltage-dependent calcium channel responsible for excitation-contraction coupling of skeletal, smooth, and cardiac muscle. 'L' stands for 'long-lasting' referring to the length of activation.
Identifier: GO:1990454
Parent terms: is a voltage-gated calcium channel complex; part of T-tubule
Aspect: cellular component
Evidence codes: IBA biological aspect of ancestor; IDA direct assay; IEA electronic annotation; IPI physical interaction; ISS sequence or structural similarity

Genes annotated directly (9):
- CACNG1 (calcium voltage-gated channel auxiliary subunit gamma 1): part of, ISS; IBA
- CACNG7 (calcium voltage-gated channel auxiliary subunit gamma 7): part of, IDA PMID:21127204
- CACNA1C (calcium voltage-gated channel subunit alpha1 C): part of, IDA PMID:15454078; IPI PMID:27481713; IEA
- CACNA2D1 (calcium voltage-gated channel auxiliary subunit alpha2delta 1): part of, IDA PMID:1309651; IPI PMID:27481713; IBA; ISS
- CACNA1D (calcium voltage-gated channel subunit alpha1 D): part of, IDA PMID:1309651
- CACNB3 (calcium voltage-gated channel auxiliary subunit beta 3): part of, IPI PMID:27481713; ISS; ISS PMID:25527503
- CACNB2 (calcium voltage-gated channel auxiliary subunit beta 2): part of, IDA PMID:1309651; ISS
- CACNG4 (calcium voltage-gated channel auxiliary subunit gamma 4): part of, IDA PMID:21127204
- CACNG6 (calcium voltage-gated channel auxiliary subunit gamma 6): part of, IDA PMID:21127204; IBA

Genes annotated directly: part of, ISS (5):
- CACNA1S (calcium voltage-gated channel subunit alpha1 S)
- CACNA2D3 (calcium voltage-gated channel auxiliary subunit alpha2delta 3)
- CACNB1 (calcium voltage-gated channel auxiliary subunit beta 1)
- CACNB4 (calcium voltage-gated channel auxiliary subunit beta 4)
- CACNG8 (calcium voltage-gated channel auxiliary subunit gamma 8)
